PMC6042708-pone.0199349.s005.xlsx-CDK2-Gene Name CDK2
Homo sapiens, Enrichr library Rummagene kinases

Study: PMC6042708
Set type: gene sets mined from supplementary tables of open-access papers
Resource: https://rummagene.com/

Genes (291):
PPP1R35, CIZ1, BARD1, SLAIN2, RUNX1, RPL12, LSM11, LMNB1, TP53BP2, CD2AP, UFD1, NUMA1, CEP152, DFFA, H1-5, USF2, BABAM2, BRIP1, ORC6, MSH6, MYBL2, NEURL4, EVL, SF3B1, LMNB2,
WRN, DDB2, BUB1B, CDKN1B, E2F2, PSMD2, PABIR1, ACIN1, RBM4B, TICRR, CDC20, CSNK1E, PTPN2, DENR, KIF22, STUB1, MATR3, DTL, MCM2, THRAP3, UBE2C, PTTG3P, TBC1D4, MDC1, EPB41,
POLR2A, EIF4EBP1, DOT1L, DBNL, HDAC4, SNW1, BRD4, RBL2, TOP2A, MED15, EEF2, MECP2, LIG3, SLTM, TAF9, DMAP1, NFATC2, CDC23, CCP110, GYS1, UHRF1, ERCC6, CCNE2, ZC3H11B, CIC,
KDM2A, NUCLEOLIN, NEDD1, PTTG1, RPS6KA3, PYCR2, UIMC1, EI24, BUB1, PPP3CB, RALBP1, RPS3, SRSF11, CNTLN, MACROH2A1, IQGAP1, CDK7, MTA1, LRWD1, PCM1, CASP2, RFC1, H1-4, PKN1, CCDC6,
POLR2C, MYB, XRCC6, RALY, NCOA1, NSFL1C, GRB10, RIC8A, CETN2, ORC2, PDS5B, RAP1GAP, USP19, KPNA2, CLTC, OFD1, TP53BP1, NUP107, ARHGEF2, SUPT5H, CENPF, LIG1, SMARCA5, ZC3H11A, TUBB4B,
ZMYM3, TFDP3, HERC1, OGFR, SMARCA2, SUV39H1, PCNT, TFDP1, JUN, CDC6, EZH2, PARN, CDCA8, E2F3, RANBP2, SNAPIN, PRKCA, NUF2, NUFIP2, PAICS, HNRNPH1, SIRT1, ZC3HC1, SEPTIN7, CIAPIN1,
SYMPK, CUX1, NUP133, NDE1, HTATSF1, EEF1D, HNRNPD, POU3F2, POLDIP3, UBTF, SCML2, TOPBP1, FLI1, NCOR2, DNM1L, SUPT6H, SNRNP70, CHAF1A, PIKFYVE, CCNK, HMGA1, CPAP, SMAD2, USP49, TCF3,
E2F7, ANKRD17, EPN1, SRFBP1, ERCC6L, PDCD4, GTF2I, PRKAR1A, NUP153, RCC1, POLA1, GRK2, AJUBA, CASP8AP2, LRCH3, SLBP, ADAR, HMG20A, TK1, MBNL1, SMG1, SRRM2, NCOA2, STMN1, PTTG2,
CHAF1B, CLSPN, TACC3, ANAPC5, UBE2O, RBM5, CBFA2T2, RB1, NUP98, ATRIP, ELF4, E2F8, ARID4A, RBL1, ZNF2, LARP1, INCENP, H1-2, ILF3, PKMYT1, SRSF9, TERF2IP, ORC1, NUP210, TOP1,
ZNF428, PDLIM5, GGA3, NFYA, EIF4G2, BAZ1B, TOR1AIP1, SUDS3, PRC1, PML, NFIL3, HDGF, ABRAXAS1, CCNT2, RBBP8, ECT2, HCFC1, CLASP1, HIRA, MED1, MCM10, CDCA3, TPTEP2-CSNK1E, KIF11, DLGAP5,
KAT7, CCNL1, CEP250, LATS1, HTT, ESCO2, AURKB, ALMS1, WEE1, CEP135, E2F4, COIL, NUCKS1, FANCD2, RBMX2, BCLAF1, TSC2, RBX1, BAD, ILRUN, POLR2B, BRAP, EML3, SKP1, MKI67,
PER2, PRRC2C, LIN9, NPAT, RAD18, MBD4, SETDB1, MAP4, NBN, SLC20A1, MCPH1, POLA2, PSMA5, TERF1, CUL4B, HNRNPU
